GO term: neuropilin signaling pathway
Species: Homo sapiens
Database: Gene Ontology annotations
Description: The series of molecular signals initiated by an extracellular ligand binding to a neuropilin protein on the surface of a target cell, and ending with the regulation of a downstream cellular process, e.g. transcription.
Identifier: GO:0038189
Synonyms: Npn signaling
Parent terms: is a cell surface receptor signaling pathway
Child terms with annotated genes: VEGF-activated neuropilin signaling pathway (2)
Aspect: biological process
Evidence codes: IEA electronic annotation; IMP mutant phenotype

Genes annotated directly (3):
- ABL1 (ABL proto-oncogene 1, non-receptor tyrosine kinase): involved in, IMP PMID:24863063
- CDC42 (cell division cycle 42): involved in, IMP PMID:26051942
- NRP1 (neuropilin 1): involved in, IMP (occurs in endothelial cell; part of positive regulation of endothelial cell migration; occurs in endothelial cell; causally upstream of substrate-dependent cell migration, cell extension; occurs in endothelial cell) PMID:24863063; IMP PMID:26051942; IEA

Further genes annotated to more specific terms (1):
VEGFA
